# microtubule anchoring

Organism: Sus scrofa
Source: Gene Ontology annotations
Aspect: biological process
Evidence codes: IEA electronic annotation

Any process in which a microtubule is maintained in a specific location in a cell.

Genes annotated directly: involved in, IEA (7):
A0A287AQA7, BCCIP, CEP20, CEP350, CEP43, GCC2, PCM1

Further genes annotated to more specific terms (9):
- BICD1 (BICD cargo adaptor 1)
- CCDC120 (coiled-coil domain containing 120)
- NINL (ninein like)
- CEP19 (centrosomal protein 19)
- BICD2 (BICD cargo adaptor 2)
- DCTN1 (dynactin subunit 1)
- CCDC68 (coiled-coil domain containing 68)
- NIN (ninein)
- MAP1S (microtubule associated protein 1S)

Identifier: GO:0034453
Parent terms: is a microtubule cytoskeleton organization
Child terms with annotated genes: microtubule anchoring at microtubule organizing center (10)
